Disease: central conducting lymphatic anomaly
Species: Mus musculus
Database: Rat Genome Database disease ontology annotations
Description: A lymphatic system disease that is characterized by dysfunction of the thoracic duct or cisterna chyli, leading to a retrograde flux of lymphatic fluid or abnormal drainage of lymphatic fluid and that has material basis in heterozygous mutation in the EPHB4 gene on chromosome 7q22.
Identifier: DOID:0081030
Synonyms: central conduction lymphatic anomaly; HFASD; LMPHM7; lymphatic malformation 7; nonimmune hydrops fetalis and/or atrial septal defect
Parent terms: is a hereditary lymphedema; is a autosomal dominant disease; is a atrial heart septal defect; is a Hydrops Fetalis
Evidence codes: IAGP association of genotype and phenotype; ISO sequence orthology

Genes annotated directly (2):
- Ephb4 (Eph receptor B4): ISO from OMIM; ISO from ClinVar PMID:21348050
- Mdfic (MyoD family inhibitor domain containing): IAGP from MouseDO
